# exopeptidase activity (GO:0008238)

Organism: Homo sapiens
Source: miEAA, GO Annotations indirect mature

microRNAs (27):
hsa-miR-1-3p, hsa-miR-1275, hsa-miR-24-3p, hsa-miR-26b-5p, hsa-miR-328-5p, hsa-miR-335-5p, hsa-miR-423-5p, hsa-miR-4259, hsa-miR-4447, hsa-miR-4472, hsa-miR-4651, hsa-miR-4665-5p, hsa-miR-484, hsa-miR-548as-3p, hsa-miR-608, hsa-miR-6751-5p, hsa-miR-6752-5p, hsa-miR-6756-5p, hsa-miR-6766-5p, hsa-miR-6795-5p, hsa-miR-6803-5p, hsa-miR-6840-3p, hsa-miR-6842-5p, hsa-miR-6885-5p, hsa-miR-6887-5p,
hsa-miR-7109-5p, hsa-miR-7110-5p
